midline facial cleft
Mus musculus, Mouse Genome Informatics, Mammalian Phenotype annotations of single-gene genotypes

incomplete merging or fusion of the tissues (e.g. the two globular processes) along the facial midline that normally unite to form the face

Identifier: MP:0000108
Synonyms: median facial cleft; mid-face cleft; mid-facial cleft; midfacial cleft
Parent terms: is a facial cleft

Genes whose perturbation gives this phenotype (25):
- Alx3 (aristaless-like homeobox 3): Alx3<tm1Hubr>/Alx3<tm1Hubr> PMID:20534379
- Apaf1 (apoptotic peptidase activating factor 1): Apaf1<Gt(IRESBetageo)XIX18Pgr>/Apaf1<Gt(IRESBetageo)XIX18Pgr> PMID:9753320; Apaf1<fog>/Apaf1<fog> PMID:9216040; Apaf1<ytj>/Apaf1<ytj> PMID:23892366
- b2b2696.2Clo: b2b2696.2Clo/b2b2696.2Clo
- Br (brachyrrhine): Br/Br PMID:9482226
- Cdk13 (cyclin dependent kinase 13): Cdk13<tm1d(EUCOMM)Hmgu>/Cdk13<tm1d(EUCOMM)Hmgu> PMID:31440507
- Cecr2 (CECR2, histone acetyl-lysine reader): Cecr2<tm1.1Hemc>/Cecr2<tm1.1Hemc> PMID:20589882
- Dbf (doublefoot): Dbf/Dbf PMID:9062079
- Fbxo11 (F-box protein 11): Fbxo11<Jf>/Fbxo11<Jf> PMID:17035249; Fbxo11<Mutt>/Fbxo11<Mutt> PMID:17035249; Fbxo11<Jf>/Fbxo11<Mutt> PMID:17035249
- Grhl2 (grainyhead like transcription factor 2): Grhl2<clft3>/Grhl2<clft3> PMID:21515572
- Gtf2i (general transcription factor II I): Gtf2i<Gt(XE029)Byg>/Gtf2i<Gt(XE029)Byg> PMID:19109438
- Gtf2ird1 (general transcription factor II I repeat domain-containing 1): Gtf2ird1<Gt(XE465)Byg>/Gtf2ird1<Gt(XE465)Byg> PMID:19109438
- knyn: knyn/knyn PMID:23469164
- Nosip (nitric oxide synthase interacting protein): Nosip<Gt(OST138992)Lex>/Nosip<Gt(OST138992)Lex> PMID:25546391
- Nubp2 (nucleotide binding protein 2): Nubp2<dor>/Nubp2<dor> PMID:31733190
- Pdgfra (platelet derived growth factor receptor, alpha polypeptide): Pdgfra<tm2Sor>/Pdgfra<tm2Sor> PMID:9226440; Pdgfra<tm1Sor>/Pdgfra<tm1Sor> PMID:9226440; Pdgfra<tm10(Pdgfra/tor)Sor>/Pdgfra<tm10(Pdgfra/tor)Sor> PMID:12748302
- Ph (patch deletion region): Ph<3H>/Ph<3H>
- Rdh10 (retinol dehydrogenase 10 (all-trans)): Rdh10<trex>/Rdh10<trex> PMID:21305688
- Rgsc566: Rgsc566/Rgsc566<+>
- Shroom3 (shroom family member 3): Shroom3<Gt(ROSA53)Sor>/Shroom3<Gt(ROSA53)Sor> PMID:10589677
- Ski (ski proto-oncogene): Ski<tm1Cco>/Ski<tm1Cco> PMID:11731796; Ski<tm1Cco>/Ski<tm1Cco> PMID:9284043; Ski<tm1Cco>/Ski<+> PMID:9284043
- Sp8 (trans-acting transcription factor 8): Sp8<tm1Smb>/Sp8<tm1Smb> PMID:23872235
- Tacc3 (transforming, acidic coiled-coil containing protein 3): Tacc3<tm1Jni>/Tacc3<tm1Jni> PMID:11847113
- Tet1 (tet methylcytosine dioxygenase 1): Tet1<tuft>/Tet1<tuft> PMID:22246904
- Tfap2a (transcription factor AP-2, alpha): Tfap2a<tm1Jae>/Tfap2a<tm1Jae> PMID:8622765
- Zeb1 (zinc finger E-box binding homeobox 1): Zeb1<Tw>/Zeb1<Tw> PMID:10669096
